Organism: Mus musculus
Source: DIANA-TarBase v9

Targets supported by HITS-CLIP (12):
- Slc2a3 (solute carrier family 2 (facilitated glucose transporter), member 3)
- Dennd4b (DENN domain containing 4B)
- Gpr183 (G protein-coupled receptor 183)
- Iars2 (isoleucine-tRNA synthetase 2, mitochondrial)
- Rps6ka1 (ribosomal protein S6 kinase A1)
- Nfx1 (nuclear transcription factor, X-box binding 1)
- Ggnbp2 (gametogenetin binding protein 2)
- Wfs1 (wolframin ER transmembrane glycoprotein)
- Rnf44 (ring finger protein 44)
- Pdxk (pyridoxal (pyridoxine, vitamin B6) kinase)
- Ubr2 (ubiquitin protein ligase E3 component n-recognin 2)
- Tspan14 (tetraspanin 14)

microRNA: mmu-miR-6369
